Organism: Rattus norvegicus
Source: Wikipathways, Enrichment Map gene sets

Genes (4):
Bdh1 Hmgcl Hmgcs2 Oxct1

Pathway: Synthesis and degradation of ketone bodies
Identifier: WP349
